# varicose veins

Organism: Drosophila melanogaster
Source: Alliance of Genome Resources disease annotations
Evidence codes: IEA electronic annotation

A vein disease that is characterized by swollen, twisted veins visible just under the surface of the skin.

Associated genes (4):
- Ephrin (ephrin): marker via orthology, IEA based on EFNB2 (Hsa)
- Hey (Hairy/E(spl)-related with YRPW motif): marker via orthology, IEA based on HEY2 (Hsa)
- Delta (delta): marker via orthology, IEA based on DLL4 (Hsa)
- eg (eagle): implicated via orthology, IEA based on ESR1 (Hsa)

Further genes annotated to more specific terms (8):
- Hsp60B (Heat shock protein 60B)
- Hsp60D (Heat shock protein 60D)
- sima (similar)
- Ho (Heme oxygenase)
- Ccm3 (Cerebral cavernous malformation 3)
- Hsp60A (Heat shock protein 60A)
- Hsp83 (Heat shock protein 83)
- Hsp60C (Heat shock protein 60C)

Identifier: DOID:799
Synonyms: varices; varicose disease; varicose vein; varix; venous ectasia; venous varices
Parent terms: is a vein disease
Child terms with annotated genes: pelvic varices (8)
